Bladder-macrophage
Homo sapiens, Enrichr library Tabula Sapiens

Set type: marker genes of a cell type
Resource: https://tabula-sapiens-portal.ds.czbiohub.org/

Genes (100):
S100A8, THBS1, RPS14, PTMA, RPLP2, CCL3, RPS27A, G0S2, RPS23, IER3, IL1B, H3-3B, HSPA1A, RPL18A, S100A9, RPL28, HSP90AB1, HSPD1, S100A4, MT-CO3, RPL11, NFKBIA, RPS11, C1QB, FTL,
RPS6, EEF1A1, RPL32, RPS9, SRGN, MT-CO2, RNASE1, CD163, VIM, SOD2, RPS18, CTSB, UBA52, RPL12, MT-ND4, CST3, RPL18, MT-CO1, TIMP1, HLA-DRA, RPL13A, CCL4, RPS2, RPS8, DNAJB1,
CXCL8, PLAUR, GLUL, MT-ND2, MT-CYB, MT-ATP6, EIF1, RPL34, RPS19, HSPA1B, KLF6, LYZ, S100A6, RPS20, JUND, TPT1, RPL30, RPS27, FOS, RPS15A, S100A11, MT-ND3, C1QA, B2M, HSPA5,
RPL37A, AREG, RPS15, RPS4X, CD74, TMSB4X, HSPH1, FCER1G, TMSB10, HSPB1, MT-ND1, LGALS1, HSP90AA1, RPS16, RPL39, RPL41, RPS24, RPS13, FTH1, RPL37, RPLP1, MT2A, RPS28, HLA-DPA1, RPL19
